GO0008026 atp dependent helicase activity
Homo sapiens, miEAA, miRWalk GO mature

microRNAs (89):
hsa-miR-192-5p, hsa-miR-149-5p, hsa-miR-29a-3p, hsa-miR-935, hsa-miR-186-5p, hsa-miR-425-5p, hsa-miR-519a-3p, hsa-miR-1-3p, hsa-miR-23b-3p, hsa-miR-589-3p, hsa-miR-1260b, hsa-miR-27b-3p, hsa-miR-151a-5p, hsa-miR-19b-3p, hsa-miR-93-5p, hsa-miR-16-5p, hsa-miR-26a-5p, hsa-miR-98-5p, hsa-miR-154-5p, hsa-miR-222-3p, hsa-miR-615-3p, hsa-let-7d-5p, hsa-miR-92a-3p, hsa-miR-378a-3p, hsa-miR-125b-5p,
hsa-let-7b-5p, hsa-miR-183-5p, hsa-miR-31-5p, hsa-miR-155-5p, hsa-miR-590-3p, hsa-miR-96-5p, hsa-miR-145-5p, hsa-miR-421, hsa-miR-221-3p, hsa-miR-335-5p, hsa-miR-331-3p, hsa-miR-455-3p, hsa-miR-21-5p, hsa-miR-15a-3p, hsa-miR-25-3p, hsa-miR-744-5p, hsa-miR-99a-5p, hsa-miR-99b-5p, hsa-miR-34a-5p, hsa-miR-652-3p, hsa-miR-17-5p, hsa-miR-10a-5p, hsa-miR-30a-5p, hsa-miR-548b-3p, hsa-miR-30c-5p,
hsa-miR-124-3p, hsa-miR-128-3p, hsa-miR-29b-2-5p, hsa-miR-103a-3p, hsa-miR-320b, hsa-miR-505-3p, hsa-miR-769-3p, hsa-miR-1229-3p, hsa-miR-93-3p, hsa-let-7a-5p, hsa-miR-361-5p, hsa-miR-106b-5p, hsa-miR-374a-5p, hsa-miR-193b-3p, hsa-miR-1260a, hsa-let-7e-5p, hsa-miR-181a-5p, hsa-miR-296-3p, hsa-miR-378c, hsa-miR-342-5p, hsa-miR-130b-3p, hsa-miR-30b-5p, hsa-miR-3177-3p, hsa-miR-18a-3p, hsa-miR-15b-5p,
hsa-miR-378a-5p, hsa-miR-215-5p, hsa-miR-26b-5p, hsa-let-7c-5p, hsa-miR-877-3p, hsa-miR-29c-3p, hsa-miR-107, hsa-miR-130a-3p, hsa-let-7d, hsa-miR-423-3p, hsa-miR-18a-5p, hsa-miR-877-5p, hsa-miR-484, hsa-miR-345-5p
